Organism: Canis lupus familiaris
Source: Gene Ontology annotations
Aspect: biological process
Evidence codes: IBA biological aspect of ancestor; IEA electronic annotation

Genes annotated directly (2):
- CCR2 (C-C motif chemokine receptor 2): involved in, IEA
- TNFRSF1B (TNF receptor superfamily member 1B): involved in, IBA; IEA

Further genes annotated to more specific terms (15):
- SLAMF1 (signaling lymphocytic activation molecule family member 1)
- DENND1B (DENN domain containing 1B)
- B2M (beta-2-microglobulin)
- PRKCZ (protein kinase C zeta)
- FZD5 (frizzled class receptor 5)
- FOXP3 (forkhead box P3)
- MALT1 (MALT1 paracaspase)
- IL18 (interleukin 18)
- IL1B (interleukin 1 beta)
- TBX21 (T-box transcription factor 21)
- IL18R1 (interleukin 18 receptor 1)
- SMAD7 (SMAD family member 7)
- TRAF2 (TNF receptor associated factor 2)
- RSAD2 (radical S-adenosyl methionine domain containing 2)
- SECTM1 (secreted and transmembrane 1)

GO term: regulation of T cell cytokine production
Any process that modulates the frequency, rate, or extent of T cell cytokine production.
Identifier: GO:0002724
Synonyms: regulation of T lymphocyte cytokine production; regulation of T-cell cytokine production; regulation of T-lymphocyte cytokine production
Parent terms: is a regulation of T cell mediated immunity; is a regulation of cytokine production involved in immune response
Regulates: regulates T cell cytokine production
Child terms with annotated genes: negative regulation of T cell cytokine production (4); positive regulation of T cell cytokine production (13); regulation of T-helper 2 cell cytokine production (4); regulation of T-helper 1 cell cytokine production (5)
